Compound: QL-X-138
Species: Homo sapiens
Database: Probes & Drugs

Targets (11):
- BLK (BLK proto-oncogene, Src family tyrosine kinase): covalent; biochemical pActivity 7.52
- BMX (BMX non-receptor tyrosine kinase): covalent; biochemical pActivity 8.13
- BTK (Bruton tyrosine kinase): covalent; biochemical pActivity 8.48; cellular pActivity 8.03
- CLK1 (CDC like kinase 1): biochemical pActivity 6.42
- CLK2 (CDC like kinase 2): biochemical pActivity 6.42
- EGFR (epidermal growth factor receptor): inhibitor; covalent
- JAK3 (Janus kinase 3): covalent; biochemical pActivity 7.42
- MKNK1 (MAPK interacting serine/threonine kinase 1): cellular pActivity 6.97
- MKNK2 (MAPK interacting serine/threonine kinase 2): cellular pActivity 7.58
- MTOR (mechanistic target of rapamycin kinase): biochemical pActivity 7.66
- NR2C2 (nuclear receptor subfamily 2 group C member 2): biochemical pActivity 6.14
